Organism: Homo sapiens
Source: miEAA, GO Annotations indirect mature

microRNAs (184):
hsa-miR-4443, hsa-miR-583, hsa-miR-3189-3p, hsa-miR-8485, hsa-miR-17-5p, hsa-miR-5698, hsa-miR-92a-3p, hsa-miR-1255a, hsa-miR-3175, hsa-miR-19b-3p, hsa-miR-324-3p, hsa-miR-4441, hsa-miR-483-5p, hsa-miR-6134, hsa-miR-6889-5p, hsa-miR-4648, hsa-miR-7111-3p, hsa-miR-32-5p, hsa-miR-6769b-5p, hsa-miR-1538, hsa-miR-6826-5p, hsa-miR-6510-5p, hsa-miR-6126, hsa-miR-6733-5p, hsa-miR-654-5p,
hsa-miR-9500, hsa-miR-4712-3p, hsa-miR-142-3p, hsa-miR-4468, hsa-miR-4287, hsa-miR-7111-5p, hsa-miR-6780a-3p, hsa-miR-6739-5p, hsa-miR-877-5p, hsa-miR-615-5p, hsa-miR-20a-5p, hsa-miR-3689d, hsa-miR-575, hsa-miR-3667-3p, hsa-miR-3116, hsa-miR-1324, hsa-miR-6887-5p, hsa-miR-6887-3p, hsa-miR-96-3p, hsa-miR-92b-3p, hsa-miR-18a-5p, hsa-miR-4747-3p, hsa-miR-6743-5p, hsa-miR-524-5p, hsa-miR-6812-5p,
hsa-miR-6515-5p, hsa-miR-6747-3p, hsa-miR-4745-3p, hsa-miR-181b-3p, hsa-miR-6884-5p, hsa-let-7e-5p, hsa-miR-4447, hsa-miR-6891-5p, hsa-miR-377-3p, hsa-miR-6820-5p, hsa-let-7f-5p, hsa-miR-4726-3p, hsa-miR-6870-5p, hsa-miR-6737-5p, hsa-miR-6761-5p, hsa-miR-98-5p, hsa-miR-671-5p, hsa-miR-4420, hsa-miR-485-5p, hsa-let-7i-5p, hsa-miR-4747-5p, hsa-miR-642b-3p, hsa-let-7d-5p, hsa-miR-1915-3p, hsa-miR-3153,
hsa-miR-6797-5p, hsa-miR-320a-3p, hsa-miR-1207-5p, hsa-miR-335-5p, hsa-miR-329-3p, hsa-miR-520d-5p, hsa-miR-877-3p, hsa-miR-324-5p, hsa-miR-1321, hsa-miR-6789-5p, hsa-miR-3173-3p, hsa-miR-5584-5p, hsa-miR-4749-3p, hsa-miR-7850-5p, hsa-miR-6835-5p, hsa-miR-7109-5p, hsa-miR-6851-5p, hsa-miR-3941, hsa-miR-362-3p, hsa-miR-210-5p, hsa-miR-26a-5p, hsa-miR-328-5p, hsa-miR-4786-3p, hsa-miR-6855-5p, hsa-miR-4722-3p,
hsa-miR-4789-3p, hsa-miR-499b-3p, hsa-miR-3622b-5p, hsa-miR-4270, hsa-miR-6819-5p, hsa-miR-6881-3p, hsa-miR-6081, hsa-miR-1236-3p, hsa-miR-4500, hsa-let-7c-5p, hsa-miR-4716-3p, hsa-miR-522-3p, hsa-miR-19a-3p, hsa-miR-6768-5p, hsa-miR-663a, hsa-miR-6881-5p, hsa-miR-4259, hsa-miR-7704, hsa-miR-615-3p, hsa-miR-4493, hsa-miR-6777-5p, hsa-miR-1343-5p, hsa-miR-4676-5p, hsa-miR-939-5p, hsa-miR-7156-3p,
hsa-miR-1255b-5p, hsa-miR-6085, hsa-miR-6794-5p, hsa-miR-6764-5p, hsa-miR-6885-5p, hsa-miR-1908-5p, hsa-miR-571, hsa-miR-6813-5p, hsa-miR-34c-3p, hsa-let-7a-5p, hsa-miR-5196-5p, hsa-miR-6840-3p, hsa-miR-6769a-5p, hsa-miR-1249-5p, hsa-miR-92a-2-5p, hsa-miR-122-5p, hsa-miR-1-3p, hsa-miR-4756-5p, hsa-miR-5572, hsa-miR-4458, hsa-miR-224-3p, hsa-miR-181b-2-3p, hsa-miR-4298, hsa-miR-6727-3p, hsa-miR-1913,
hsa-miR-3929, hsa-miR-25-3p, hsa-miR-4472, hsa-miR-499a-3p, hsa-miR-210-3p, hsa-miR-5088-3p, hsa-let-7g-5p, hsa-miR-541-3p, hsa-miR-99a-5p, hsa-miR-103a-3p, hsa-miR-450a-1-3p, hsa-miR-4433a-3p, hsa-miR-4685-3p, hsa-miR-1302, hsa-miR-6787-5p, hsa-miR-4478, hsa-miR-4723-5p, hsa-miR-670-3p, hsa-miR-139-3p, hsa-miR-4524b-3p, hsa-miR-4499, hsa-let-7b-5p, hsa-miR-4688, hsa-miR-4739, hsa-miR-6754-5p,
hsa-miR-449b-3p, hsa-miR-642a-3p, hsa-miR-6795-5p, hsa-miR-211-3p, hsa-miR-3170, hsa-miR-555, hsa-miR-26b-5p, hsa-miR-603, hsa-miR-7-5p

microRNA set: adult heart development (GO:0007512)
